Set: long-chain fatty acid biosynthetic process
Species: Homo sapiens
Database: Harmonizome dataset GO Biological Process Annotations 2023
Description: The chemical reactions and pathways resulting in the formation of long-chain fatty acids, any fatty acid with a chain length between C13 and C22. (Gene Ontology, GO_0042759)
Link: http://amigo.geneontology.org/amigo/term/GO_0042759
Set type: biological process
Association: gene-biological process associations from curated gene annotations
Measurement: association by literature curation

Genes (26):
ALOX12 ASAH2 ELOVL6 GSTM2 ACOT7 LOC344967 ALOXE3 ALOX15 CYP1A2 ALOX5 FADS1 CYP2E1 CYP3A4 CYP2C8 CYP1A1 GPX4 ALOX12B LTC4S CYP2D7 GSTM1 GSTM4 GSTP1 ACSBG1 ALOX15B CYP2C9
ACSBG2
